H3K4me1_iPS DF 19.11
Homo sapiens, Harmonizome dataset Roadmap Epigenomics Histone Modification Site Profiles

Set type: histone modification site profile
Association: gene-histone modification site profile associations by modification of histone near gene in cell or tissue
Measurement: histone DNA-binding by ChIP-seq

Genes (3076):
AAR2 AARSD1 ABCA1 ABCA15P ABCB10 ABCB4 ABCC13 ABCG8 ABHD11 ABHD17C ABHD2 ABHD5 ABHD6 ABHD8 ABO ACACA ACAP1 ACCS ACER2 ACER3 ACOT1 ACOT11 ACOT4 ACOXL ACP5
ACP6 ACP7 ACSBG1 ACSBG2 ACSL1 ACSS1 ACSS2 ACTA1 ACTC1 ACTG2 ACTL6B ACTL9 ACTN2 ACTR3C ACVR1C ADAD2 ADAM12 ADAM22 ADAM5 ADAM8 ADAMTS16 ADAMTS20 ADAMTS3 ADAMTS7 ADCK1
ADCK5 ADCY3 ADCY5 ADCY6 ADCYAP1 ADD2 ADGRF5 ADGRG5 ADGRG6 ADM5 ADPGK ADPRH ADRA1A ADRA2B ADRB1 AEN AFAP1 AFMID AGBL2 AGBL4 AGPS AHCY AIRIM AK8 AKAP10
AKR1B10 AKR1E2 AKR7A2 AKR7L AKTIP ALAS1 ALDH1A2 ALDH1A3 ALDH1L1 ALDH3A2 ALDH4A1 ALDOA ALOX12 ALPK2 AMDHD1 AMER1 AMIGO3 AMZ2 ANAPC4 ANGPT4 ANK3 ANKH ANKLE1 ANKRD13A ANKRD13C
ANKRD16 ANKRD18B ANKRD18DP ANKRD26P1 ANKRD30B ANKRD34B ANKRD37 ANKRD44 ANKZF1 ANLN ANO2 ANO4 ANO5 ANO7 ANP32B ANP32E ANXA4 AP1B1P1 AP1M1 AP2A2 AP3M2 AP5Z1 APBA1 APBB1IP APBB2
APBB3 APCDD1 APOA4 APOB APOBEC3B APOBEC3C APOBEC3G APOC3 APRT AQP11 AQP4-AS1 ARF4 ARF6 ARFGAP3 ARHGAP10 ARHGAP12 ARHGAP18 ARHGAP22 ARHGAP36 ARHGAP45 ARHGEF11 ARHGEF18 ARHGEF28 ARHGEF37 ARHGEF4
ARIH2OS ARL11 ARMC10 ARMC3 ARMC6 ARMC7 ARMH1 ARNT2 ARPC5 ARRB2 ARRDC1 ARRDC4 ARSA ART3 ASAP1 ASAP2 ASB13 ASB16 ASGR2 ASRGL1 ASTE1 ASTL ASXL3 ATAD2B ATCAY
ATF1 ATG9A ATIC ATL3 ATMIN ATN1 ATOH7 ATOSB ATOX1 ATP10A ATP1A1-AS1 ATP1A2 ATP2A1 ATP5IF1 ATP5MC2 ATP5MJ ATP6V0A2 ATP6V1C1 ATP6V1C2 ATP7B ATP8B1 ATP9A ATPAF1 ATPAF2 ATRIP
ATRN ATXN10 ATXN2L ATXN3 ATXN7L1 ATXN7L3 ATXN8OS AURKC AVPR1B AXDND1 B2M B3GALNT1 B3GAT2 B3GLCT B3GNT3 B3GNT7 B4GALNT2 B9D2 BACH2 BAIAP2L1 BAIAP2L2 BANF2 BASP1 BASP1-AS1 BATF3
BBS10 BCAN BCAR3 BCL2 BCL2L10 BCL2L11 BCL3 BCL7B BCRP2 BCRP3 BDKRB2 BEAN1 BEND5 BEND6 BEST1 BEST2 BFSP1 BGN BHLHE41 BHMT BHMT2 BICC1 BICRAL BIK BIN2
BLVRA BMAL1 BMP4 BMP7 BMP8A BMPER BNC1 BNIP2 BOC BOLA1 BOLL BORCS6 BRAT1 BRCA2 BRD1 BRD10 BRK1 BRME1 BST1 BTBD1 BTBD19 BTBD6 BTBD9 BTC BTG4
BTN1A1 C10orf53 C10orf88 C10orf95 C11ORF48 C11orf86 C11orf91 C15orf61 C15orf62 C16orf54 C16orf96 C18ORF21 C18orf63 C19orf81 C1orf122 C1orf56 C1RL C21orf58 C22orf23 C22orf39 C22orf42 C2CD4B C2orf72 C2orf80 C3orf22
C3orf70 C3orf80 C5orf47 C5orf63 C6orf132 C6orf141 C7orf33 C8orf34 C9orf152 C9orf43 C9orf85 CA8 CABIN1 CACNA1E CACNA1S CACNA2D1 CADPS CADPS2 CALCA CALCOCO2 CALML5 CAMK2B CAMK2D CAMK4 CAMLG
CAMTA2 CAPZA1 CARHSP1 CARMIL3 CARMN CASC3 CASD1 CASQ1 CASZ1 CATSPERE CAV3 CAVIN2 CBLN3 CBX3P2 CC2D1A CCDC121 CCDC122 CCDC124 CCDC134 CCDC137 CCDC15 CCDC157 CCDC180 CCDC28B CCDC3
CCDC50 CCDC62 CCDC81 CCDC83 CCDC85A CCDC92 CCKBR CCM2L CCN2 CCNA1 CCND3 CCNE1 CCNI2 CCNQP1 CCS CCSER1 CCT4 CD109 CD151 CD177 CD209 CD22 CD300C CD300LF CD47
CD52 CD8A CDC20B CDC27 CDC42EP4 CDC42EP5 CDCP1 CDCP2 CDH11 CDH17 CDH3 CDH5 CDH6 CDH7 CDH8 CDHR2 CDIN1 CDK16 CDK5RAP2 CDK5RAP3 CDKL2 CDKN2B CDKN2C CDO1 CDR2
CDRT15P3 CDX4 CDYL2 CEACAM4 CEACAM5 CEACAM8 CEBPD CELA1 CELF6 CELSR3 CENATAC CENPBD1P CEP131 CEP43 CER1 CERS3 CERS5 CERS6 CES1P1 CETP CFAP119 CFAP276 CFAP298 CFAP300 CFAP44
CFAP57 CFAP58 CFAP65 CFAP73 CFAP90 CFAP92 CGAS CHCHD4 CHCHD5 CHCHD6 CHEK1 CHFR CHMP1A CHRDL2 CHRNA1 CHRNA5 CHRNA7 CHRNB4 CHST11 CHST2 CHST6 CHSY3 CIBAR1 CIBAR1-DT CILP
CIMAP1A CIMAP1D CIMIP1 CIMIP2B CIMIP2C CIMIP6 CIROZ CIT CITED1 CKM CKMT2 CLASRP CLCN7 CLDN19 CLDN3 CLDN4 CLEC3B CLEC4G CLEC4M CLHC1 CLIP1 CLIP2 CLIP3 CLIP4 CLMN
CLMP CLRN2 CLSTN2 CLTCL1 CLUL1 CLXN CMC1 CMKLR1 CMPK1 CMPK2 CMTM1 CMTM2 CMTM5 CNIH1 CNIH3 CNN1 CNNM2 CNOT11 CNOT6L CNPY2 CNR2 CNRIP1 CNTLN CNTNAP2 CNTNAP5
COBL COBLL1 COG7 COG8 COL14A1 COL23A1 COL25A1 COL4A3 COL4A4 COL5A3 COLCA1 COLGALT1 COLQ COPG1 COQ8A CORIN COX6A2 COX8C CPAMD8 CPEB2 CPLANE1 CPNE9 CPQ CPSF2 CPSF3
CPVL CPXM2 CR1 CRABP1 CRACDL CRACR2A CRADD CREB3L3 CRELD1 CRHBP CRIM1 CRK CRTAP CRTC1 CRTC3 CRX CRYBA2 CRYGA CRYGB CRYL1 CRYZL1 CSE1L CSF2RB CSNK1A1L CSNK1D
CSNK1G1 CSNK1G2-AS1 CSNK2A3 CSPG4 CSPP1 CSRNP2 CST1 CST11 CST4 CST5 CST9 CST9L CTBP2 CTCFL CTHRC1 CTNNB1 CTNND2 CTSB CTSC CTSH CTSL CTTN CTXN2 CTXN3 CUEDC1
CUL1 CUL4A CWC25 CWH43 CX3CL1 CXCL1 CXCL17 CXCL2 CXCL5 CYBA CYBC1 CYBRD1 CYFIP1 CYP1B1 CYP24A1 CYP2J2 CYP2R1 CYP2S1 CYP7B1 CYTH3 D2HGDH DAAM2 DACT1 DACT3 DAGLB
DAND5 DAO DAP3 DAPK1 DAPL1 DARS1 DBH DBIL5P DBNDD1 DBX2 DCAF10 DCAF12 DCANP1 DCBLD1 DCHS1 DCLK1 DCST1 DCTN3 DCTN5 DCTN6 DCUN1D1 DCUN1D3 DDAH1 DDHD1 DDHD2
DDO DDX1 DDX50 DEGS1 DENND10 DENND10P1 DENND11 DENND1B DENND5B DENND6B DEPDC7 DEPTOR DES DESI1 DGAT2 DGCR5 DGKA DGKG DHRS2 DIABLO DICER1 DICER1-AS1 DIPK1A DIPK1C DIRAS3
DIS3L DIS3L2 DISC1 DKFZP434J0226 DKK1 DLEU7 DLG5 DLGAP1 DLGAP3 DLK2 DLL3 DLX1 DLX3 DLX5 DMAP1 DMGDH DMRT1 DMRT3 DMXL2 DNAAF11 DNAAF2 DNAAF9 DNAH10 DNAH8 DNAJC11
DNAJC27 DNAJC27-AS1 DNAJC3 DNASE1L1 DNER DNM3 DNM3OS DNMT1 DNPEP DNPH1 DNTTIP1 DOC2A DOCK10 DOCK2 DOCK8 DOCK9 DONSON DPM1 DPP4 DPP7 DPP9 DPPA3 DPPA5 DPY19L2P2 DPYS
DPYSL3 DPYSL5 DRAM1 DRC4 DRD5 DRG2 DSC3 DSCC1 DSP DSTNP2 DTNB DTX3L DUOX1 DUOX2 DUOXA1 DUOXA2 DUSP14 DUSP18 DUSP29 DUSP3 DUSP5 DUSP7 DUSP9 DVL3 DYDC1
DYDC2 DYNC1H1 DYNC1LI1 DYNLT2B DYNLT5 DYRK2 DYRK3 DZIP1L E2F6 EAF1 EAPP EBF2 EBI3 EBNA1BP2 ECHDC2 ECHDC3 ECI1 ECSCR EDAR EDN1 EDNRA EEF1AKMT1 EEF1AKMT2 EEF1AKMT3 EFCAB10
EFCAB12 EFCAB13 EFCAB6 EFCC1 EFNA5 EFNB2 EFNB3 EGFL6 EGFR EID3 EIF2B3 EIF3G EIF3I EIF3L EIF5A2 ELAPOR1 ELAVL4 ELOA ELOC ELOVL2 ELOVL6 EMC4 EML2 EML5 ENC1
ENGASE ENO4 ENOX1 ENTHD1 ENTPD3 ENTPD7 EOGT EOMES EP400P1 EPAS1 EPB41L1 EPHA1 EPHA5 EPHA6 EPHB3 EPO ERAL1 ERC2-IT1 ERCC3 ERICH3 ERICH4 ERLIN1 ERMP1 ERN1 ERN2
ERO1A ERO1B ERVMER34-1 ESPNL ESRP1 ESRRG ETF1 ETV3 ETV7 EVA1C EVC2 EXO5 EXOC2 EXOC7 EXOC8 EXOSC2 EXT2 EYA2 F12 F2RL3 F5 FAABTP FAAH FABP7 FAHD1
FAM120A FAM120A2P FAM120B FAM138D FAM161A FAM161B FAM162B FAM169A FAM170A FAM177B FAM184B FAM201A FAM20A FAM215A FAM217A FAM217B FAM32A FAM43B FAM47E FAM47E-STBD1 FAM50B FAM81A FAM89A FANCG FANK1
FAR1 FARP1 FAU FBF1 FBH1 FBL FBLN2 FBN1 FBN2 FBXL13 FBXL18 FBXL6 FBXL7 FBXO17 FBXO25 FBXO39 FBXO4 FBXO40 FBXO41 FBXO42 FBXO45 FBXO7 FBXO9 FBXW11 FBXW12
FBXW4 FBXW5 FBXW9 FDX2 FECH FEN1 FEZF1 FGD3 FGF1 FGF10 FGFBP1 FHIT FIGLA FIGNL1 FKBP8 FKBP9 FLCN FLJ12825 FLJ30679 FLJ36777 FLJ42393 FLJ44511 FLNA FLT3 FLYWCH2
FMN1 FMOD FN3K FNBP1 FNDC1 FNIP2 FOXB2 FOXC1 FOXC2 FOXD1 FOXG1 FOXL2 FOXN1 FRG1 FRG1BP FRMD3 FRMD4A FRMD6-AS1 FRRS1L FSTL4 FUBP3 FUCA1 FUT2 FUT4 FUT7
FUT9 FXYD2 FYB2 FYTTD1 FZD3 FZD4 FZD6 FZD7 GAB4 GABBR2 GABRA5 GABRE GADD45A GADD45G GAL3ST1 GALE GALK1 GALNT10 GALNT11 GALNT3 GALNT4 GALNT5 GALNTL6 GALR3 GAN
GAREM1 GARIN5B GAS2L3 GAS7 GATA3 GATA6 GATC GBA2 GBGT1 GBX1 GBX2 GCH1 GCK GCOM1 GDAP1L1 GDF15 GDF3 GDF6 GEMIN4 GFI1B GFRA3 GGNBP2 GGT5 GH1 GH2
GHR GHSR GID4 GIMAP7 GINS2 GIPC1 GIPC2 GJA3 GJB5 GJB6 GJD2 GLB1L2 GLDN GLI3 GLP1R GLRA1 GLRX GLS2 GLT1D1 GLTP GMCL1 GMPR GNAI1 GNAO1-AS1 GNG2
GNPDA1 GNPNAT1 GNPTG GNRH2 GNRHR2 GOLGA7 GOLGA8B GOT1L1 GPD1L GPD2 GPR101 GPR108 GPR12 GPR135 GPR139 GPR143 GPR151 GPR155 GPR161 GPR3 GPR39 GPR6 GPR75 GPR75-ASB3 GPRC5A
GPX6 GPX7 GRB14 GREB1L GREM1 GRHL3 GRIA1 GRIN3A GRIP1 GRK7 GRM6 GRN GRP GRSF1 GSAP GSDMD GSTM4 GSTO1 GSTP1 GTF2H5 GTF3C5 GTPBP4 GUCY1A2 GUSB GUSBP5
H1-0 H1-1 H1-10-AS1 H2AC8 H2BC26 H2BC8 HABP4 HACD4 HAGH HAPLN2 HAPSTR1 HAS1 HAS2 HAS2-AS1 HAT1 HAUS4 HAUS5 HCFC2 HCG18 HCG25 HCK HCN1 HCST HDAC9 HDGF
HDHD2 HECTD1 HECTD4 HENMT1 HERC1 HERC3 HERPUD1 HERPUD2 HES3 HES4 HES7 HGC6.3 HGSNAT HHATL HHIP HIGD1A HIGD1B HILPDA HIVEP3 HK2 HK3 HLCS HLF HLTF HMGA1
HMGA2 HMGXB3 HNF4A HNRNPH1 HNRNPL HOGA1 HOMER3 HOPX HORMAD2 HOTAIRM1 HOXA1 HOXA5 HOXB13 HOXB2 HOXD1 HOXD12 HOXD3 HOXD8 HP1BP3 HPCA HPCAL1 HPGD HPS3 HPX HS3ST1
HS3ST3A1 HS3ST4 HS6ST3 HSD11B1L HSD17B14 HSD17B2 HSD52 HSDL2 HSF2BP HSF4 HSPA12B HSPA14 HSPA4L HSPA6 HSPB2 HSPB2-C11orf52 HTATIP2 HTR1B HTR1E HTR2C HTR5A HTRA1 HTT HTT-AS HYMAI
IAH1 IARS1 ICAM2 ICAM5 ID2 IDH2 IDH3G IER3 IFI35 IFIH1 IFIT5 IFITM5 IFNL1 IFRD1 IFT140 IFT25 IGF1R IGF2-AS IGF2BP2 IGF2R IGFBP7 IGFL3 IGLL5 IGSF11 IKBIP
IKBKE IL12A IL12RB2 IL15 IL16 IL17REL IL1RAP IL20RA IL27 ILDR1 ILDR2 INA INO80B INO80B-WBP1 INPP1 INPP4B INPP5F INSIG1 INSL6 INSM1 INSYN2A INTS14 INTS15 IP6K1 IPMK
IQGAP2 IQSEC2 IRAG1 IRAK3 IRF1 IRF2BP2 IRF8 IRF9 IRX3 ISLR2 ISM2 IST1 ITFG1 ITGA11 ITGA2B ITGA4 ITGA8 ITGA9 ITGAE ITGAX ITGB1BP1 ITGB8 ITGBL1 ITIH5 ITLN2
ITPKA ITPR1 ITPRIPL2 ITSN2 IVD JAK2 JMJD6 JPH1 JPH2 JPH4 KANK1 KANSL3 KASH5 KCNA1 KCNA4 KCNB1 KCNB2 KCNE3 KCNE4 KCNF1 KCNG2 KCNH1 KCNH6 KCNIP4 KCNJ2
KCNJ3 KCNJ6 KCNK10 KCNK12 KCNK13 KCNK3 KCNK7 KCNMA1 KCNQ3 KCNQ5 KCNS3 KCNV1 KCTD10 KCTD11 KCTD19 KDM2A KDR KHNYN KIAA0040 KIAA0232 KIAA1191 KIAA1217 KIAA1328 KIAA1755 KICS2
KIDINS220 KIF21A KIF3B KIF5A KIF5B KIF9 KIRREL2 KIRREL3 KL KLF14 KLF2 KLF4 KLHDC7B KLHL11 KLHL12 KLHL18 KLHL2 KLHL42 KLK6 KLK8 KMT5B KNCN KNDC1 KRCC1 KRT17
KRT76 KRT78 KRTAP10-6 KRTAP12-1 KRTAP3-1 KRTAP4-2 KRTAP5-11 KRTAP5-5 KRTAP5-6 KRTCAP3 KY L3MBTL1 LACC1 LAMA3 LAMA4 LAMC2 LAP3 LAPTM4B LAT LAX1 LAYN LCE3A LCTL LDAF1 LDHAL6A
LEFTY1 LEKR1 LENEP LEPROTL1 LETM1 LETM2 LFNG LGALS4 LGI2 LGR5 LGR6 LHFPL3 LHFPL7 LIMCH1 LIMD1 LIN9 LINC00028 LINC00265 LINC00323 LINC00324 LINC00339 LINC00460 LINC00473 LINC00482 LINC00485
LINC00526 LINC00588 LINC01011 LINC01565 LINC01599 LINC02716 LINC02872 LINC02878 LINC02902 LINC03042 LIPG LIPT1 LMAN2L LNPEP LNPK LOC100128398 LOC100128531 LOC100129316 LOC100129931 LOC100130691 LOC100130880 LOC100132831 LOC100271832 LOC100272217 LOC100288181
LOC100288748 LOC100288974 LOC100505658 LOC100505715 LOC100505795 LOC100506368 LOC100507156 LOC100507564 LOC100507634 LOC148413 LOC151484 LOC200726 LOC283731 LOC284023 LOC284933 LOC285626 LOC285889 LOC286189 LOC375196 LOC400940 LOC440461 LOC554206 LOC643201 LOC643923 LOC644554
LOC645434 LOC646938 LOC649133 LOC728392 LOC90834 LONP1 LOXL2 LPCAT4 LPGAT1 LPIN1 LPIN3 LPL LPP LRCH1 LRFN5 LRP2 LRRC10 LRRC25 LRRC34 LRRC52 LRRC56 LRRC58 LRRC73 LRRC8C LRRC8C-DT
LRRFIP1 LRRK2 LRRN1 LRRN2 LRRN4CL LRRTM2 LSM11 LSS LVRN LY6K LY6S-AS1 LY75 LY75-CD302 LYAR LYPD3 LYSMD1 LYSMD2 MAB21L1 MAB21L2 MACF1 MACROD1 MACROD2 MAD2L2 MAF MAFG
MAGI2 MAGOH MAIP1 MAMLD1 MAN1B1 MAN1C1 MAN2B1 MAN2B2 MAP1LC3C MAP2 MAP2K2 MAP3K5 MAP4K1 MAP6 MAP7D1 MAP7D2 MAPK10 MAPK3 MAPK4 MAPK6 MARCHF10 MARCHF3 MARCHF9 MASP1 MATCAP2
MATK MATN2 MATN3 MATN4 MATR3 MAX MBD4 MBLAC1 MBLAC2 MBNL1 MBOAT2 MBP MBTPS1 MCF2L2 MCFD2 MCM4 MCOLN3 MCTP1 MDGA2 MDH2 MDN1 MDS2 ME1 MEAF6 MED22
MED26 MEGF10 MEGF9 MEIOB MEIOC MEIS3 MELTF-AS1 MEOX2 MESTIT1 METAP1 METRN METTL1 METTL17 METTL23 METTL5 METTL6 METTL9 MFSD1 MFSD2B MFSD6 MGAT5B MGC2889 MGST2 MIA3 MIB2
MICAL3 MIEF1 MIER2 MIF MINAR1 MINPP1 MIP MIR10B MIR1253 MIR1272 MIR128-2 MIR1301 MIR135B MIR138-1 MIR1469 MIR146A MIR152 MIR181A2HG MIR181B2 MIR191 MIR193A MIR199A2 MIR205HG MIR2116 MIR22
MIR2276 MIR2277 MIR2682 MIR296 MIR298 MIR29A MIR29B1 MIR301B MIR3065 MIR3131 MIR3150A MIR3150B MIR3185 MIR3189 MIR324 MIR338 MIR346 MIR34A MIR34C MIR3620 MIR3649 MIR3680-1 MIR375 MIR378D1 MIR3907
MIR3917 MIR3918 MIR425 MIR4270 MIR4292 MIR4294 MIR4297 MIR4304 MIR4311 MIR4312 MIR4462 MIR4486 MIR4493 MIR4513 MIR4645 MIR4649 MIR4654 MIR4665 MIR4669 MIR4673 MIR4683 MIR4687 MIR4707 MIR4708 MIR4715
MIR4717 MIR4725 MIR4727 MIR4780 MIR4781 MIR4783 MIR4784 MIR494 MIR499B MIR548J MIR551A MIR564 MIR600 MIR601 MIR611 MIR612 MIR657 MIR665 MIR7-3HG MIR760 MIR885 MIR9-2 MIS18A MIS18BP1 MKI67
MKNK1 MLC1 MLLT3 MLLT6 MLXIP MLYCD MMD MMP14 MMP16 MMP19 MNX1 MOCS3 MOGAT2 MON1A MORC2-AS1 MOV10 MOXD1 MPPED1 MPZL2 MRGPRE MRI1 MRPL10 MRPL23-AS1 MRPL37 MRPL43
MRPL44 MRPL49 MRPL51 MRPL53 MRPL55 MRPL57 MRPS26 MRS2 MRTFB MSI1 MSL1 MSMP MSRA MSRB3 MST1P2 MSX2P1 MT1F MT1IP MT1JP MT1M MTA3 MTARC1 MTARC2 MTERF2 MTFR1
MTHFSD MTIF2 MTIF3 MTMR10 MTMR14 MTMR7 MTNR1A MTNR1B MTRFR MTUS1 MUC12 MUS81 MXI1 MYBL1 MYC MYCBP2 MYH3 MYH6 MYL4 MYL6 MYLIP MYLK3 MYO18B MYO1F MYO5A
MYO7B MYO9A MYOG MYOM2 MYSM1 MYZAP N4BP2 NAA11 NAA30 NAA40 NAAA NADK NADK2 NAE1 NAGA NAGS NALF1 NANP NAP1L5 NAPA NAPEPLD NARS1 NARS2 NBR2 NCAPD2
NCAPD3 NCCRP1 NCOA6 NCOR1 NCR1 NCR3LG1 NDNF NDUFA11 NDUFA13 NDUFAB1 NDUFAF3 NDUFAF6 NDUFB1 NDUFC2 NDUFC2-KCTD14 NDUFS7 NEBL NECAB1 NEFL NEFM NEK11 NETO2 NEURL4 NEUROG1 NFATC2
NFATC4 NFIC NFIX NFS1 NFYB NHLRC1 NHLRC2 NHSL1 NIBAN2 NID1 NID2 NIM1K NIN NINJ1 NIP7 NIPA1 NIPAL1 NIPSNAP1 NIPSNAP2 NIT1 NIT2 NKAIN1 NKAIN2 NKAIN3 NKAPL
NKX3-1 NKX6-1 NLK NLRP12 NLRP3 NMBR NME3 NME6 NMRK2 NMT2 NNAT NOA1 NOCT NOD1 NOL4 NOL7 NOP2 NOP9 NOTUM NPAS2 NPAS4 NPAT NPFFR1 NPHS1 NPL
NPM2 NPPB NPR2 NPSR1 NPTN NPTX2 NPY2R NPY5R NQO1 NR1I3 NR4A2 NRCAM NRG1 NRG2 NRG3 NRIP3 NRN1 NRP1 NSMCE4A NT5C1A NT5C2 NT5DC3 NT5M NTF3 NUCLEOLIN
NUDC NUDT19 NUDT21 NUDT7 NUDT9 NUFIP1 NUMA1 NUP210L NUP210P1 NXF1 NXNL2 NXPH3 OAS1 OAS3 OBI1 OBSL1 OC90 OCIAD2 OCSTAMP ODF4 OGFOD1 OGFRL1 OGG1 OLFML1 OLFML3
OOEP OPRK1 OPRM1 OPTC ORC6 OSBPL11 OSBPL3 OSBPL6 OSBPL9 OSER1 OSMR OSR2 OTOP1 OTUD1 OTX2 OVOL1 OXER1 OXGR1 OXLD1 OXSR1 OXT P2RX5 P2RX5-TAX1BP3 P2RX6P P2RX7
P4HA2 P4HTM PABPC1L PABPC4L PABPN1 PACC1 PADI2 PAG1 PAH PAK5 PALB2 PALM2AKAP2 PALMD PALS1 PAQR8 PAQR9 PARD3B PARD6B PARP14 PARP16 PARP9 PARVA PAXBP1-AS1 PBK PCBP4
PCCA PCDH19 PCDH7 PCDH8 PCDHB1 PCDHGA11 PCOLCE2 PCP4 PCP4L1 PCSK1 PDAP1 PDCL2 PDCL3 PDE1C PDE3B PDE8A PDE8B PDGFA PDGFD PDGFRL PDHA2 PDYN PDZD4 PDZD8 PDZK1
PDZRN3 PEAR1 PECAM1 PELI2 PEMT PENK PEPD PET100 PEX10 PEX11A PEX11B PEX7 PF4 PF4V1 PFDN2 PFDN5 PFKFB2 PFKP PGD PGPEP1 PHETA1 PHF10 PHF24 PHKB PHLDA1
PHLDA3 PHYH PHYHIPL PHYKPL PI4KB PID1 PIEZO2 PIGG PIGP PIGZ PIK3CD PIK3R1 PIK3R5 PIP4K2A PIP5K1B PIWIL3 PKD2L1 PKD2L2 PKHD1L1 PKN3 PKP3 PLA2G4C PLA2G7 PLA2R1 PLAAT5
PLAC9 PLAU PLBD1 PLCD4 PLCE1 PLCG2 PLCL1 PLCL2 PLD1 PLD5 PLEKHG1 PLEKHH2 PLEKHH3 PLGRKT PLIN2 PLIN4 PLPP4 PLPP7 PLPPR1 PLPPR4 PLPPR5 PLSCR3 PLXDC2 PLXNA4 PM20D2
PMM2 PNLDC1 PNMA3 PNPLA3 PNPLA6 PNPO POC1A PODNL1 POGLUT2 POLA2 POLE2 POLE3 POLI POLM POLR1H POLR2F POLR3G POMC POMK PON1 PON3 POPDC1 POU2AF3 POU3F1 PPA1
PPARA PPARG PPCDC PPCS PPDPF PPFIA1 PPFIA2 PPFIBP2 PPIE PPIH PPM1L PPOX PPP1R14C PPP1R14D PPP1R3C PPP1R3D PPP1R3F PPP2CA PPP2R5C PPP3CA PPP3CC PPP4R1L PPP6C PRADC1 PRAF2
PRCC PRDM11 PRDM14 PRDM2 PRELID3A PRELID3B PRICKLE1 PRKACG PRKAG2 PRKAR1A PRKAR1B PRKCA PRKCB PRKCH PRKCQ PRKDC PRKX PRLHR PRLR PRM1 PRMT2 PRMT5 PRMT7 PRORSD1P PROX2
PRPH PRPSAP1 PRR15L PRR16 PRR34 PRRG4 PRRT1 PRRX2 PRTFDC1 PRTG PRXL2A PSAT1 PSD3 PSKH2 PSMA1 PSMA8 PSMD6 PSTPIP1 PSTPIP2 PTCH1 PTCH2 PTCHD3 PTCHD4 PTGDR PTGER1
PTGER3 PTGES PTGR1 PTH1R PTH2R PTPMT1 PTPN1 PTPN18 PTPN23 PTPRCAP PTPRE PTPRR PTPRT PTRH1 PTS PTTG1IP PUS3 PVALEF PXDNL PXK PXMP2 PXMP4 PYGB PYGO1 PYGO2
QARS QPCT QRFPR QTGAL QTMAN QTRT1 RAB11FIP3 RAB19 RAB27A RAB33A RAB8A RAD21L1 RAD51 RAD51C RAD54L RAD9A RAMAC RAMP1 RAN RANBP10 RANBP3L RAP1A RAP1GAP RAP1GAP2 RAPGEF4
RAPGEF5 RAPGEFL1 RARRES1 RASGEF1C RASGRP1 RASGRP4 RASL11A RASL11B RASSF10 RAX2 RB1CC1 RBL2 RBM12B-AS1 RBM20 RBM24 RBM43 RBM46 RBM4B RBP4 RBPJ RCAN3 RCAN3AS RCBTB1 RCSD1 RDX
REC114 REEP2 REEP3 REEP5 RELB RELL1 REM1 REST RET RETREG1 RETSAT REV1 RFC2 RFLNA RFPL3 RFX6 RFXANK RGCC RGL1 RGP1 RGS10 RGS17 RGS2 RGS22 RGS7
RGS9BP RHBDD1 RHEB RHEBL1 RHOF RHOJ RIBC2 RIC8A RILPL1 RILPL2 RIMS4 RIN1 RIPK3 RIPPLY3 RLN3 RMRP RNASEK RNASEK-C17orf49 RNASEL RNF11 RNF112 RNF113B RNF125 RNF157 RNF169
RNF183 RNF7 RNF8 RNFT1 RNFT2 ROBO3 ROBO4 ROMO1 ROPN1L ROR2 RPH3A RPL22 RPL23P8 RPL7A RPN1 RPP25 RPP38-DT RPS11 RPS13 RPS15A RPS7 RRAGA RRM1 RRP12 RRP1B
RSPH1 RSPH14 RSPO4 RSRP1 RTN1 RUBCN RUNDC1 RUNDC3B RXFP4 RXRG RYR3 S100A9 S100Z S1PR2 S1PR5 SAMD15 SAMD4A SAMD4B SAMHD1 SAMM50 SAMTOR SAP18 SAP30L SART1 SAXO1
SAXO4 SAXO6 SBSPON SCAF11 SCAMP1 SCAMP3 SCARB2 SCARF1 SCD5 SCGB1B2P SCGB1D1 SCGB3A1 SCGB3A2 SCIN SCLY SCMH1 SCN3B SCN4A SCNN1B SCNN1G SCOC SCUBE1 SDE2 SDF2L1 SDHAF3
SDHAP3 SDR16C5 SDSL SEC14L3 SEC14L4 SEC14L6 SEC23IP SEC31B SEC61A2 SELENOS SELL SEMA5A SEMA6D SENP5 SERAC1 SERGEF SERHL SERHL2 SERP2 SERPINA1 SERPINA5 SERPINB1 SERPINB5 SERTM1 SESTD1
SETD2 SETD4 SETD9 SETX SEZ6L SF3A1 SFMBT1 SFRP5 SFSWAP SFT2D3 SFXN1 SFXN4 SGF29 SGIP1 SGK2 SGMS2 SGPP2 SGSM2 SH2D4A SH3BP2 SH3BP5L SH3GL2 SH3GL3 SH3RF1 SH3RF2
SH3RF3 SH3TC2 SH3YL1 SHANK1 SHANK3 SHC4 SHE SHISA2 SHISA6 SHISAL1 SHISAL2A SHOX SIAH2 SIAH3 SIGIRR SIGLEC10 SIGLEC6 SIGLEC8 SIGMAR1 SIK2 SIN3A SIX2 SIX6 SKA3 SKAP1
SLC10A1 SLC10A4 SLC11A2 SLC12A2 SLC15A3 SLC16A1 SLC16A10 SLC16A11 SLC16A13 SLC16A2 SLC16A9 SLC18A2 SLC1A2 SLC22A13 SLC22A16 SLC22A17 SLC22A23 SLC22A3 SLC22A8 SLC24A3 SLC24A4 SLC25A10 SLC25A16 SLC25A18 SLC25A20
SLC25A28 SLC25A35 SLC25A4 SLC26A2 SLC26A4 SLC26A5 SLC26A8 SLC27A2 SLC27A6 SLC2A13 SLC2A4 SLC2A4RG SLC2A5 SLC2A7 SLC30A1 SLC30A10 SLC30A4 SLC35A3 SLC35A4 SLC35D3 SLC35E4 SLC35F2 SLC35F3 SLC35F4 SLC35F5
SLC35G2 SLC37A2 SLC38A8 SLC39A2 SLC39A3 SLC39A8 SLC44A2 SLC45A2 SLC47A1 SLC47A2 SLC4A4 SLC52A2 SLC5A1 SLC5A11 SLC5A7 SLC60A1 SLC66A1 SLC66A1LP SLC6A1 SLC6A11 SLC6A2 SLC7A10 SLC7A14 SLC7A5 SLC7A6OS
SLC7A7 SLC7A9 SLC9A2 SLC9A3 SLC9A8 SLCO2A1 SLCO4C1 SLFN11 SLFN13 SLFN5 SLIT2 SLIT3 SLMAP SLMO2-ATP5E SLX4IP SMAGP SMAP2 SMARCC1 SMARCC2 SMC1B SMG5 SMG6 SMG7 SMG7-AS1 SMIM11
SMIM20 SMIM43 SMIM7 SMO SMOC1 SMYD2 SNAP25 SNCAIP SNHG12 SNHG4 SNIP1 SNORA26 SNORA3A SNORA50C SNORA51 SNORA52 SNORA54 SNORA5B SNORA62 SNORA68 SNORA71E SNORD103B SNORD115-10 SNORD116-17 SNORD116-19
SNORD116-3 SNORD116-9 SNORD121B SNORD37 SNORD38A SNORD83A SNORD86 SNRK SNRNP200 SNTA1 SNURF SNW1 SNX14 SNX16 SOCS2 SOCS5 SOCS7 SOD2 SOHLH1 SORD SOX2 SOX21 SOX3 SOX30 SOX7
SPACA1 SPACA9 SPAG8 SPATA16 SPATA22 SPATA33 SPATA6L SPATS1 SPC24 SPDYA SPDYC SPECC1 SPECC1L SPEF2 SPHK1 SPHKAP SPIRE1 SPMIP4 SPMIP5 SPNS1 SPOCK1 SPPL3 SPRED2 SPRED3 SPRING1
SPRTN SPRY2 SPTAN1 SPTB SPTSSB SRD5A2 SRR SRRT SRSF12 SS18L2 SSBP2 SSH3 SST ST13 ST14 ST20-MTHFS ST3GAL1 ST3GAL6 ST6GALNAC4 ST7L ST8SIA1 ST8SIA2 ST8SIA6 STAC STAR
STARD5 STARD7 STAT4 STAT5B STIM1 STK17A STK17B STK32B STMN1 STMP1 STN1 STOM STOML2 STT3A STUB1 STX11 STX4 STX8 STXBP6 STYXL1 STYXL2 SUGP2 SULT1C4 SUSD4 SUSD5
SV2B SV2C SVIL SYBU SYCE2 SYCP1 SYDE2 SYK SYN3 SYNC SYNE1 SYNJ1 SYNPR SYPL1 SYT11 SYT13 SYT15 SYT8 SYTL2 TAAR6 TAC4 TACR1 TACR2 TACR3 TACSTD2
TADA2A TAF15 TAF6 TAFA3 TAFA4 TANC1 TARBP1 TARS3 TASOR TASOR2 TBC1D1 TBC1D13 TBC1D20 TBC1D22A TBC1D22B TBC1D23 TBC1D4 TBC1D9 TBC1D9B TBCEL TBR1 TCAP TCEA2 TCF21 TCF24
TCL1B TCP11 TDG TDRG1 TECPR1 TEF TEKT1 TEKTL1 TENT4A TENT4B TENT5A TERB1 TERB2 TERC TESC TESMIN TET2 TET3 TEX14 TEX19 TEX2 TEX22 TEX26 TEX30 TEX55
TEX56P TFEB TG TGFB1 TGM2 TGM3 THAP3 THAP8 THBS1 THEM6 THNSL2 THRSP THSD1 TICAM1 TICAM2 TIGD3 TIGD7 TIMM44 TIMP4 TINAGL1 TINCR TINF2 TJP1 TJP3 TK1
TLCD3A TLR2 TLR5 TLR9 TLX1NB TM2D3 TM4SF1 TM9SF1 TMC5 TMCO6 TMED1 TMED4 TMED8 TMEFF2 TMEM100 TMEM106C TMEM123 TMEM130 TMEM131L TMEM132C TMEM14C TMEM150C TMEM174 TMEM178A TMEM179B
TMEM192 TMEM196 TMEM205 TMEM208 TMEM213 TMEM215 TMEM217 TMEM229B TMEM243 TMEM245 TMEM25 TMEM258 TMEM263 TMEM266 TMEM272 TMEM38A TMEM40 TMEM41A TMEM42 TMEM45B TMEM50B TMEM59 TMEM60 TMEM72 TMEM79
TMEM87B TMEM98 TMEM9B TMF1 TMOD2 TMPRSS12 TMTC2 TMX2 TMX2-CTNND1 TNC TNFAIP2 TNFAIP3 TNFRSF11A TNFSF13B TNFSF15 TNIP2 TOM1L1 TOMM40L TOMM5 TOP6BL TOR1B TOX3 TP53AIP1 TP73 TPD52L1
TPGS2 TPM1 TRANK1 TRAPPC1 TRAPPC10 TRARG1 TREML2 TREX2 TRHDE TRIAP1 TRIM14 TRIM38 TRIM44 TRIM45 TRIM54 TRIM62 TRIM66 TRIM67 TRIM7 TRIP6 TRMT10B TRNT1 TROAP TRPC3 TRPC4
TRPM1 TRPV5 TSGA10 TSHZ2 TSNAX TSNAX-DISC1 TSPAN11 TSPAN15 TSPAN33 TSPAN5 TSPAN9 TSPO TSPYL5 TSTD1 TTC16 TTC23L TTC28 TTC3 TTC39B TTC9C TTI2 TTLL11 TTPA TUBA8 TUBGCP3
TUBGCP4 TUSC3 TWIST2 TWNK TWSG1 TXLNB TXN TYMS TYROBP UAP1 UAP1L1 UBE2D4 UBE2E2 UBE2N UBIAD1 UBL4A UBN1 UBXN11 UBXN2A UBXN8 UCN3 UCP1 UFSP1 UGT8 ULBP1
ULBP2 ULK2 UNC119B UNC5C UNC5D UNKL UNQ6494 UPK2 URB1 URB1-DT URGCP USP19 USP24 USP39 USP4 USP48 UTP11 UTP18 VANGL1 VAV2 VDAC2 VDAC3 VENTX VENTXP7 VEZF1
VGLL3 VIM VIPR1 VPS13D VPS18 VPS26B VPS35 VPS4A VPS53 VPS54 VRTN VSIG10L VSTM2L VSTM4 VTCN1 VTN VWA3A VWA3B WASF3 WBP1L WDR33 WDR37 WDR53 WDR62 WDR93
WDSUB1 WDTC1 WEE1 WFDC10B WFDC2 WFDC3 WHAMM WHRN WIF1 WIPF1 WIPF3 WIPI1 WIPI2 WLS WNT11 WNT3A WNT5A WNT8A WRNIP1 WSCD1 WWTR1-AS1 XAB2 XAF1 XKR6 XKR7
XKR8 XPNPEP1 XPNPEP3 XRCC6 XTBD1 XYLB YAF2 YARS1 YBX3P1 YJU2B YPEL2 YRDC YTHDF2 YWHAG YY1AP1 ZACN ZBTB14 ZBTB18 ZBTB21 ZBTB25 ZBTB3 ZBTB34 ZBTB39 ZBTB43 ZBTB49
ZBTB5 ZBTB7B ZBTB8B ZC2HC1C ZC3H12A ZC3H12D ZC3H18 ZCCHC9 ZDHHC14 ZDHHC21 ZDHHC7 ZDHHC8 ZER1 ZFAND2A ZFP28 ZFP3 ZFP30 ZFP36L2 ZFP42 ZFP69 ZFP69B ZFP90 ZFYVE27 ZG16 ZGLP1
ZHX1-C8orf76 ZIC4 ZKSCAN4 ZKSCAN7 ZMAT3 ZMIZ2 ZMYM5 ZMYND12 ZNF106 ZNF114 ZNF132 ZNF146 ZNF169 ZNF20 ZNF200 ZNF213 ZNF223 ZNF236 ZNF251 ZNF256 ZNF267 ZNF274 ZNF28 ZNF287 ZNF302
ZNF318 ZNF32 ZNF335 ZNF343 ZNF346 ZNF350 ZNF354A ZNF358 ZNF37A ZNF37BP ZNF382 ZNF394 ZNF396 ZNF44 ZNF440 ZNF441 ZNF442 ZNF446 ZNF454 ZNF470 ZNF471 ZNF485 ZNF491 ZNF518B ZNF528
ZNF529 ZNF536 ZNF546 ZNF552 ZNF563 ZNF568 ZNF570 ZNF573 ZNF583 ZNF584 ZNF586 ZNF613 ZNF622 ZNF662 ZNF664 ZNF664-RFLNA ZNF665 ZNF671 ZNF681 ZNF682 ZNF683 ZNF692 ZNF700 ZNF702P ZNF703
ZNF709 ZNF721 ZNF74 ZNF75A ZNF761 ZNF763 ZNF767P ZNF770 ZNF774 ZNF777 ZNF788P ZNF8 ZNF800 ZNF804A ZNF804B ZNF808 ZNF815P ZNF823 ZNF829 ZNF853 ZNF876P ZNF890P ZNRF4 ZPBP2 ZSCAN21
ZSCAN29
